Organism: Schizosaccharomyces pombe
Source: Gene Ontology annotations
Aspect: biological process
Evidence codes: IGC genomic context

Shown not to apply (1):
- alo1 (D-arabinono-1,4-lactone oxidase): involved in, IGC

GO term: dehydro-D-arabinono-1,4-lactone biosynthetic process
The chemical reactions and pathways resulting in the formation of dehydro-D-arabinono-1,4-lactone, the gamma-lactone (5R)-3,4-dihydroxy-5-(hydroxymethyl)furan-2(5H)-one.
Identifier: GO:0070485
Synonyms: dehydro-D-arabinono-1,4-lactone anabolism; dehydro-D-arabinono-1,4-lactone biosynthesis; dehydro-D-arabinono-1,4-lactone formation; dehydro-D-arabinono-1,4-lactone synthesis
Parent terms: is a lactone biosynthetic process
